Organism: Homo sapiens
Source: Enrichr library Rummagene signatures
Set type: gene sets mined from supplementary tables of open-access papers
Resource: https://rummagene.com/

Labelled down (827):
A1BG, AARSD1, ABCA2, ABCB8, ABITRAM, ABTB1, ACADS, ACE, ACP2, ACP6, ACSS2, ACTA2, ACTN2, ADGRB2, ADTRP, AGPAT2, AGTRAP, AHDC1, AIM2, AKR1C1, AKR1C2, AKR1C3, AKR1C4, ALAD, ALDH1L2,
ALDH3B1, ALG12, ALG2, AMDHD2, AMTN, ANG, ANGPTL2, ANGPTL4, ANKRD7, ANKS6, ANPEP, ANTKMT, ANXA1, AOAH, AOPEP, AOX1, AP1G2, AP5Z1, APEX1, APLP1, APOL1, APOL2, AQP3, ARHGAP27, ARHGEF37,
ARHGEF5, ARL2, ARL4D, ARPC1B, ARPC5L, ARRDC1, ARSA, ASB6, ASNS, ASS1, ATF3, ATF5, ATF7, ATG2A, ATP6V1G1, AVPI1, BAD, BAHD1, BBLN, BBOF1, BCL2A1, BCL2L2, BCL3, BCL9L, BEX3,
BFSP1, BICD2, BID, BIK, BLVRB, BOC, C1QTNF2, C1R, C1RL, C1S, CA3, CABYR, CALHM2, CAMSAP1, CAPN5, CAPZA2, CARD19, CARD6, CAVIN3, CBR3, CBS, CBX4, CCDC122, CCDC85B, CCL18,
CCL26, CCL3, CCL3L1, CCL3L3, CCL5, CD47, CD59, CD82, CDA, CDC26, CDC42EP2, CDK2, CDK20, CDK9, CDKN1A, CDRT4, CEACAM1, CEACAM5, CEACAM6, CEACAM7, CEBPD, CEP57, CERCAM, CFAP119, CFAP410,
CFB, CFL1, CGB1, CGB2, CGB3, CGB5, CGB7, CGB8, CGREF1, CHAC1, CHCHD10, CHPF, CHRNA9, CITED4, CLCF1, CLDN15, CLIP2, CNIH1, COA8, COL15A1, COL3A1, COQ10A, COQ4, CORO7, COX7A2,
COX7A2P2, CPTP, CPXM2, CR1, CR1L, CRAT, CRIP1, CRIP2, CSF1, CSF2, CSF3, CSNK2A1, CSNK2A3, CSPG4, CST3, CTBS, CTH, CTSD, CTSL, CTSO, CTSV, CXCL1, CXCL10, CXCL11, CXCL2,
CXCL3, CXXC5, CYB5D1, CYB5R2, CYBA, CYGB, D2HGDH, DAB2IP, DAPK1, DAPK2, DAZAP2, DCAF5, DCXR, DDAH2, DDB2, DDIT4, DDR1, DDRGK1, DDT, DDTL, DEAF1, DECR2, DENND1A, DENND2D, DGCR6,
DGCR6L, DGKI, DGKZ, DHRS4, DHRS4L1, DHRS4L2, DHRS7, DHX58, DKK1, DKK3, DMKN, DNAAF11, DNAJC12, DNAL1, DNLZ, DNMT3A, DOK1, DOLPP1, DPM2, DPP7, DRAP1, DYNC2I2, DYNLT2B, E2F5, E4F1,
EBF1, ECHDC3, ECI1, EEIG1, EEPD1, EFHD2, EGFL7, EHMT1, EIF1, EIF2S3, EIF2S3B, EIF3C, EIF3CL, EIF4EBP3, ELOB, EMC10, ENG, EPB41L4B, ERGIC2, ERP44, ETFB, EVA1B, EXO5, FAAP100, FAAP20,
FADS3, FAF1, FAM89B, FAP, FAS, FBF1, FBRSL1, FBXW2, FBXW5, FCGRT, FDX2, FERMT1, FGD5, FGGY, FIBCD1, FKBP15, FKBP8, FLT3LG, FLYWCH1, FN3KRP, FNDC4, FOXA1, FOXS1, FPGS, FRMD8,
FRMD8P1, FST, FXN, G0S2, GAL, GALK1, GALNT12, GALNT3, GAS1, GATA6, GATD1, GCHFR, GCNT1, GDA, GDF15, GEM, GJB2, GLIS1, GNB1L, GPAA1, GPC1, GPC2, GPR160, GPSM1, GRHPR,
GRN, GSDMD, GSN, GSTZ1, H1-2, H2AC18, H2AC19, H2AC4, H2AC8, H2BC11, H2BC13, H2BC5, HDAC10, HDHD3, HEXIM2, HFE, HMCN1, HMOX1, HNRNPH2, HOMER3, HOXA3, HOXB2, HOXC6, HPCAL1, HS1BP3,
HSF1, HSPBP1, HTATIP2, ICAM2, ICOSLG, IDUA, IFFO1, IFI27, IFI27L1, IFI27L2, IFI44L, IFIT2, IFIT3, IGFBP6, IL12RB1, IL13RA2, IL1RN, INF2, INPP5E, IPO4, IRAK4, IRF7, ISG15, ISG20, ITGAE,
ITGB4, ITGB6, ITPR3, JAM2, JDP2, JUNB, KAZALD1, KCNN4, KCTD12, KCTD7, KDM4C, KIAA0040, KIAA1217, KLF4, KLHL22, KLHL35, KRT14, KYNU, LAMA4, LAT, LDAF1, LEF1, LGALS3, LGALS3BP, LHB,
LHX2, LIPT1, LMF2, LMO4, LNP1, LOX, LPAR1, LRFN4, LRRC61, LRSAM1, LSM5, LURAP1L, LY96, LZTS2, MAD1L1, MAGEC2, MAL2, MAMDC2, MAP1A, MAP3K11, MAP3K6, MAP7D1, MAPK12, MAX, MCRIP2,
MDK, ME3, MED22, MED26, MED28, METRNL, MEX3D, MGST1, MIB2, MIEN1, MIIP, MILR1, MMP14, MMP7, MMP9, MOB3C, MPG, MR1, MROH1, MRPL41, MRRF, MSANTD3, MSR1, MT-ATP6, MT1X,
MT2A, MTA1, MTLN, MVB12B, MXD3, MXD4, MYB, MYO5B, MYO5C, MYRF, MZT2A, MZT2B, NADK, NANS, NAPRT, NARF, NCAPH2, NCBP1, NDUFA5, NDUFA8, NDUFC1, NDUFS7, NDUFS8, NEK6, NFATC4,
NHERF2, NIBAN2, NID2, NINJ1, NIPAL3, NLN, NLRX1, NME1-NME2, NME2, NME2P1, NME3, NMRK1, NOC4L, NPR2, NPTX2, NR1H3, NR4A1, NRGN, NSMF, NTMT1, NUDT14, NUPR1, NXPH4, OAF, OAS1,
OAS2, OASL, OGFOD2, OGFOD3, OLFM1, ORAI3, ORMDL3, OSBPL5, OSGIN1, OSTF1, OXLD1, P2RX4, PACS2, PAIP1, PALMD, PANX2, PAPPA, PAQR4, PARP10, PARP9, PAX3, PAX9, PCDHA6, PCDHA8, PCDHGA2,
PCDHGA8, PCED1B, PCK2, PCNP, PDCD6, PDF, PDLIM2, PDXK, PEX19, PFKL, PGAP4, PHGDH, PHLDA1, PHLDA2, PHLDA3, PIDD1, PIGQ, PIP4P1, PITPNA, PITPNC1, PKIA, PKP3, PLAAT3, PLBD1, PLEKHA4,
PLEKHA7, PLEKHG5, PLEKHJ1, PLXNA2, PMAIP1, PMF1, PMF1-BGLAP, PNP, PODXL, PPAN, PPAN-P2RY11, PPDPF, PPM1F, PRICKLE4, PRMT9, PROS1, PRR16, PRRX1, PRXL2C, PSAT1, PSG1, PSG3, PSG4, PSG6, PSG7,
PSG8, PSG9, PSMA6, PSMB10, PSMB7, PSMD9, PSPH, PSTK, PTBP3, PTCD1, PTCH1, PTGER2, PTGES2, PTGES3L-AARSD1, PTGR1, PTPRD, PTRH1, PTRH2, PTTG1, PTTG2, PTTG3P, PYCR1, PYCR3, PYGL, RAB27B,
RABEPK, RABGAP1, RABL6, RAC3, RAET1E, RAET1G, RAET1L, RASA4, RASA4B, RBM12, RBM18, RCE1, RCL1, RECQL4, RER1, REX1BD, REXO2, RFX1, RGS3, RGS4, RHOF, RHOQ, RIBC2, RIGI, RITA1,
RNF144B, RNF20, RNF8, ROBO3, RPL22, RPL27A, RPP21, RPP25L, RPS15A, RPS17, RSAD2, RTP4, RXRG, S100A10, SAA1, SAA2, SAMD9L, SAT1, SBNO2, SBSN, SCAND1, SCO2, SDCBP2, SEC61B, SEL1L3,
SELENOO, SENP5, SEPHS1, SERINC2, SERPINB1, SERPINB2, SERPINB6, SESN2, SETMAR, SEZ6L2, SH3BP5, SIGIRR, SIRT4, SIVA1, SKP1, SLC12A9, SLC16A1, SLC16A4, SLC22A17, SLC25A1, SLC25A25, SLC25A37, SLC27A4, SLC2A13, SLC2A6,
SLC2A8, SLC31A2, SLC37A1, SLC38A10, SLC38A7, SLC39A13, SLC66A3, SLC67A1, SLC6A9, SLC7A11, SLCO1B1, SLCO1B3, SLCO1B7, SLCO4A1, SLFN11, SLFN13, SLFN5, SLIT3, SLX9, SMAD2, SMIM29, SMOX, SNRNP35, SOCS2, SOD2,
SOX13, SPACDR, SPATC1L, SPHK1, SPIN1, SPINT2, SPSB2, SQSTM1, SREBF1, SRSF9, SSNA1, SSX1, SSX2, SSX2B, SSX3, SSX4, SSX4B, SSX5, SSX6P, SSX7, SSX8P, SSX9P, ST6GALNAC4, STARD8, STRBP,
STX11, STX17, STXBP1, SUMO3, SVIP, SWI5, TAPBPL, TBC1D2, TCEA1, TCF7, TCIRG1, TCL1A, TCP11L2, TDRD7, TEAD1, TECPR2, TEDC1, TEK, TELO2, TEN1, TEP1, TEPSIN, TEX10, TFAP4, TFF2,
TFPI2, TFR2, TGFB3, TGFBR1, TGFBR3, TGIF1, THAP7, THEM6, THTPA, TINAGL1, TINF2, TLX3, TM4SF19, TM7SF2, TMED7, TMED7-TICAM2, TMEM106A, TMEM132A, TMEM134, TMEM160, TMEM167B, TMEM179, TMEM229B, TMEM245, TMEM268,
TMEM45A, TMUB1, TNFAIP2, TNFRSF12A, TNFRSF14, TNFRSF8, TNK2, TOR1B, TOR2A, TP53I13, TRAPPC5, TRIM21, TRIM66, TRIP6, TRMO, TRUB2, TSKU, TSPAN1, TSPO, TST, TTC5, TXNRD3, UAP1L1, UBA7, UBE2Q2,
UBE3B, UBTD1, UBXN11, UCK1, UFD1, UGT1A10, UGT1A7, UGT1A8, UGT1A9, ULK1, UNC93B1, UNKL, USP20, VASN, VCAM1, VEGFA, VLDLR, VPS37B, VPS9D1, VTI1B, WDR83, WFDC2, WFS1, WHRN, WWOX,
YAP1, YDJC, YJEFN3, YPEL3, ZBTB32, ZDHHC12, ZDHHC13, ZFAND3, ZFP36, ZFR2, ZNF160, ZNF189, ZNF205, ZNF219, ZNF251, ZNF347, ZNF385A, ZNF474, ZNF524, ZNF579, ZNF598, ZNF665, ZNF688, ZNF846, ZNHIT2,
ZNRD2, ZSCAN18

Gene list: PMC6237764-41388 2018 400 MOESM9 ESM.xlsx-N1KO down-AC115617 2
Study: PMC6237764
